Compounds and their targets, Probes & Drugs
Organism: Homo sapiens

FR181157: PTGIR (agonist; biochemical pActivity 7.27)
ESUBERAPROST: PTGIR (agonist; biochemical pActivity 7.89; drug target)
TEI-9063: PTGIR (agonist; biochemical pActivity 8.5)
AFP-07: PTGIR (agonist; biochemical pActivity 8.5)
BAY-73-1449: PTGIR (antagonist; biochemical pActivity 10.0)
CAY10441: PTGIR (antagonist; biochemical pActivity 8.7); GPR65 (cellular pActivity 5.32); ADRA2A (cellular pActivity 5.57)
RO3244794: PTGIR (antagonist; biochemical pActivity 9.1)
ONO-8815Ly: PTGIR (biochemical pActivity 5.0); PTGER1 (cellular pActivity 5.47); PTGER2 (biochemical pActivity 8.45; cellular pActivity 9.13)
PGI1, 6beta: PTGIR (biochemical pActivity 5.13)
AP-227: PTGIR (biochemical pActivity 6.82)
PD128642: PTGIR (biochemical pActivity 7.06; cellular pActivity 7.42); PTGDR (biochemical pActivity 6.92)
FR-181877: PTGIR (biochemical pActivity 7.09)
FR-181157: PTGIR (biochemical pActivity 7.27); PTGER3 (biochemical pActivity 5.17); PTGER4 (biochemical pActivity 5.99)
ONO-1301: PTGIR (biochemical pActivity 7.33); PTGER3 (biochemical pActivity 6.13)
FR-193262: PTGIR (biochemical pActivity 7.92)
CLINPROST: PTGIR (modulator)
ATAPROST: PTGIR (modulator)
EPTALOPROST: PTGIR (modulator)
compound 7p [PMID: 7861416]: PTGIS (inhibitor; biochemical pActivity 6.0); TBXAS1 (inhibitor; biochemical pActivity 5.0)
IROFULVEN: PTGR1 (cellular pActivity 7.26); CHEK2 (modulator)
glycol salicylate: PTGS1 (antagonist); PTGS2 (antagonist)
menthyl salicylate: PTGS1 (antagonist); PTGS2 (antagonist)
PD180619: PTGS1 (biochemical pActivity 4.0); PTGS2 (biochemical pActivity 4.0); ALOX5 (biochemical pActivity 6.21)
(no name): PTGS1 (biochemical pActivity 4.0); PTGS2 (biochemical pActivity 6.07)
(+)-Gallocatechin: PTGS1 (biochemical pActivity 4.02); BACE1 (biochemical pActivity 5.6); SNCA (cellular pActivity 5.05)
PD179567: PTGS1 (biochemical pActivity 4.05); PTGS2 (biochemical pActivity 5.89)
PD181771: PTGS1 (biochemical pActivity 4.1); PTGS2 (biochemical pActivity 5.36)
CONIFERIN: PTGS1 (biochemical pActivity 4.12)
NECTAMAZIN C: PTGS1 (biochemical pActivity 4.13); PTGS2 (biochemical pActivity 5.17)
SALIDROSIDE: PTGS1 (biochemical pActivity 4.14); MAOB (inhibitor; biochemical pActivity 6.04; cellular pActivity 6.06)
DIHYDROMORIN: PTGS1 (biochemical pActivity 4.17)
PD181787: PTGS1 (biochemical pActivity 4.2); PTGS2 (biochemical pActivity 5.33)
PD182321: PTGS1 (biochemical pActivity 4.2); PTGS2 (biochemical pActivity 5.51)
GW-637185X: PTGS1 (biochemical pActivity 4.21); PTGS2 (biochemical pActivity 6.69; cellular pActivity 8.31)
Desmethyl Celecoxib: PTGS1 (biochemical pActivity 4.26); PTGS2 (biochemical pActivity 7.5; cellular pActivity 7.35)
PD080903: PTGS1 (biochemical pActivity 4.35); EGFR (biochemical pActivity 8.05)
SYRINGIN: PTGS1 (biochemical pActivity 4.44); AMPC (biochemical pActivity 4.05)
DERACOXIB: PTGS1 (biochemical pActivity 4.44); PTGS2 (biochemical pActivity 7.3); ABCB11 (biochemical pActivity 4.7)
Teriflunomide impurity 3: PTGS1 (biochemical pActivity 4.52)
SC-57666: PTGS1 (biochemical pActivity 4.52); PTGS2 (biochemical pActivity 7.58; cellular pActivity 7.19)
